# PMC5538434-supp Gad.296640.117 Supplemental Table S2.xlsx-S2C-Table S2C Ovelap Of MDSC Genes With PRKCI High Vs Low Expression Analysis From TCGA Patients mRNA Profiles PRKCI

Organism: Homo sapiens
Source: Enrichr library Rummagene kinases
Set type: gene sets mined from supplementary tables of open-access papers
Resource: https://rummagene.com/

Genes (38):
SIGLEC6, IDO1, CD33, CEACAM21, CD38, IL4R, NOS2, CD34, CXCR4, CSF1R, TNF, S100A9, STAT1, PDCD1, CXCL12, TGFB1, CSF3, IL10, CCR2, PTPRC, CSF2, TLR3, ARG1, STAT5A, CD274,
TLR4, CD80, CD14, CXCR2, FOXP3, ITGAX, ENTPD1, FUT4, STAT3, ITGAM, CCL2, S100A8, ANPEP

Study: PMC5538434
